# hsa-miR-4669

Organism: Homo sapiens
Source: Enrichr library TargetScan microRNA 2017
Set type: predicted targets of a microRNA
Resource: http://www.targetscan.org/

Genes (1841):
AAK1, ABAT, ABCA3, ABCA9, ABCB8, ABCC4, ABCD1, ABHD14B, ABHD3, ABLIM3, ACACA, ACAD10, ACADSB, ACBD7, ACE, ACOT13, ACP3, ACTC1, ACTR5, ACVR1C, ACVR2B, ADAM11, ADAM2, ADAM22, ADAM28,
ADAMTS14, ADAMTS17, ADAMTS5, ADAMTSL3, ADAP2, ADAT3, ADCY2, ADCY5, ADCYAP1R1, ADGRA2, ADGRD1, ADGRG1, ADGRG7, ADH4, ADK, ADPRHL1, AEBP2, AFF2, AGPAT3, AGRN, AHDC1, AHSA2P, AIF1L, AIFM2, AK1,
AK2, AKAP6, AKNA, AKR1C1, AKR1C2, AKR1C4, ALDH1A3, ALDH1L2, ALG1L2, ALG2, ALKBH7, ALLC, ALPG, ALPK1, ALX4, AMER3, AMMECR1L, AMOT, AMOTL1, AMPH, ANAPC2, ANGPTL4, ANK1, ANKRD10, ANKRD11,
ANKRD13B, ANKRD44, ANKRD50, ANKS4B, ANO2, ANO4, AP1B1, AP1G1, AP1M1, AP3S2, APEH, APEX2, APLNR, APMAP, APOA4, APOBR, APOL6, APOLD1, APOOL, AQP6, ARHGAP19, ARHGAP27, ARHGAP32, ARHGEF10L, ARHGEF19,
ARHGEF37, ARHGEF40, ARHGEF7, ARID5B, ARIH1, ARIH2, ARNT2, ARPIN-AP3S2, ARPP19, ARRB1, ARRDC4, ARSD, ARTN, ARV1, ASAP3, ASB1, ASB16-AS1, ASCC1, ATCAY, ATG10, ATG14, ATG4B, ATG7, ATOH8, ATP11A,
ATP1B4, ATP2A3, ATP2B4, ATP5MF, ATP5MF-PTCD1, ATP6V1C2, ATP8A1, ATP8A2, ATRN, ATXN1L, AWAT1, B3GALT5, B4GALT4, B9D2, BAG4, BAIAP2L1, BAIAP3, BARX1, BAX, BAZ2A, BCL2L11, BCL2L2, BEND3, BET1, BHLHE40,
BICC1, BICD2, BIN3, BIRC3, BLMH, BLTP3A, BMERB1, BMF, BMP6, BMP8A, BMPR2, BNC2, BRD2, BRF2, BRI3BP, BRSK1, BSDC1, BST2, BTBD9, BTG1, BTN3A1, BTRC, BUB1B, C10orf105, C10orf62,
C11orf21, C14orf180, C15orf62, C19orf12, C19orf38, C19orf53, C1orf159, C1orf198, C1QTNF8, C20orf203, C22orf39, C2CD2, C2CD4A, C2CD4B, C2CD4C, C3orf70, C5orf22, C5orf24, C5orf46, C5orf47, C5orf63, C8A, C8orf33, C8orf82, C9orf163,
CACNA1B, CACNA1E, CACNB4, CACNG2, CACNG8, CACTIN, CACUL1, CACYBP, CALCA, CALCB, CALML3, CALN1, CAMK2B, CAMK2N1, CAMK2N2, CAMKK1, CAMKK2, CAMSAP1, CANT1, CAPN2, CARD11, CARHSP1, CARNMT1, CASKIN2, CASP10,
CASTOR1, CASZ1, CAVIN1, CBFA2T2, CBFA2T3, CBL, CBX6, CBX7, CC2D1B, CC2D2A, CCAR2, CCBE1, CCDC116, CCDC136, CCL23, CCN4, CCND2, CCNJL, CCNL2, CCR9, CCSAP, CCT5, CD1D, CD22, CD248,
CD276, CD300E, CD4, CD58, CD59, CD81, CD83, CD84, CD8B, CDC42BPB, CDC42EP2, CDH13, CDH18, CDH19, CDH23, CDH26, CDH8, CDHR1, CDIN1, CDK16, CDK6, CDKN1A, CDS2, CDY1, CDY1B,
CEBPG, CELF2, CELF5, CELSR3, CENPBD1P, CEP135, CEP170, CEP41, CERKL, CERS3, CETN1, CFAP90, CFHR5, CFLAR, CHAC1, CHAF1B, CHD7, CHID1, CHM, CHORDC1, CHRDL1, CHRNA3, CHRNA4, CHRNB2, CHST15,
CHST6, CIITA, CIMAP2, CIMIP1, CINP, CIT, CLASP1, CLCN4, CLCN6, CLDN19, CLDN23, CLEC17A, CLIC1, CLSTN2, CLVS1, CLYBL, CMBL, CMTM3, CNBP, CNDP2, CNGB1, CNN1, CNNM1, CNNM4, CNP,
CNTD1, CNTN2, CNTNAP2, COASY, COL17A1, COL23A1, COL26A1, COL4A4, COL4A6, COL6A1, COLGALT2, COMMD7, COMT, COMTD1, COPS8, CORO2A, COX19, COX6A2, CPLX2, CPLX3, CPM, CPNE3, CPOX, CPPED1, CRACDL,
CRCP, CREB3L2, CREBZF, CREG2, CRTAC1, CS, CSDC2, CSE1L, CSF1, CSMD2, CSNK1G1, CSNK1G3, CSRP1, CSTPP1, CTDNEP1, CTDSP2, CTDSPL, CTIF, CTSG, CTSS, CTTNBP2NL, CTU1, CTXN2, CUL1, CUX1,
CXCL11, CXCL14, CXCL5, CXCL9, CYB5R5, CYCSP5, CYLC2, CYLD, CYP11B1, CYP1A1, CYP7B1, CYTH3, DAAM2, DAD1, DAW1, DAZAP2, DBNDD1, DBT, DCAF10, DCAF15, DCANP1, DCLK1, DCLK3, DCP1A, DCST2,
DDA1, DDC, DDHD1, DDIT4, DDR1, DDX20, DDX51, DDX54, DENND11, DENND1A, DEUP1, DEXI, DGKE, DIDO1, DIP2A, DIPK2B, DIRAS1, DIRAS2, DIS3, DISC1, DISP3, DIXDC1, DLGAP1, DLGAP2, DLST,
DLX2, DMC1, DMRTA2, DMWD, DNAI2, DNAI4, DNAJC25, DNAJC5G, DNAL4, DNASE1L1, DNASE2B, DOCK3, DOCK5, DOHH, DOK3, DOK6, DOP1B, DOT1L, DPEP1, DPY19L3, DRC8, DRD1, DRG2, DRP2, DSG2,
DSTYK, DTNA, DTNB, DTWD1, DUSP6, DVL3, DYDC2, DYNAP, E2F1, E2F2, ECE1, EDAR, EDNRB, EEF2KMT, EFNA5, EFS, EHD4, EHF, EID1, EIF4EBP1, EIF4EBP2, EIF4G1, EIF4H, EIF5, ELAVL1,
ELAVL3, ELF4, ELK4, ELL, ELOA, EMB, EMD, EMSY, ENAH, ENOSF1, ENTPD1, ENTPD8, EPAS1, EPCAM, EPCIP, EPHX3, ERAS, ERG, ERGIC1, ERICH4, ERMP1, ESPNL, ETF1, ETNK2, ETS2,
ETV5, ETV6, EVC, EXOC5, EXOC7, EYS, F2RL3, F7, FAAP20, FABP2, FADS1, FAIM2, FAM111B, FAM133B, FAM168B, FAM169BP, FAM193B, FAM20A, FAM20C, FAM222A, FAM32A, FAM78A, FAM86B1, FAM86C1P, FANCA,
FAP, FARP1, FARP2, FAXC, FBN1, FBXL14, FBXL18, FBXL19, FBXL8, FBXO10, FBXO31, FBXO33, FBXO44, FBXW10B, FBXW2, FCAR, FCHSD2, FCRL6, FDX1, FFAR4, FGD4, FGD5, FGF11, FGF5, FGFRL1,
FIGN, FIGNL1, FIZ1, FKBP5, FLNC, FLRT2, FLT3LG, FLYWCH1, FMN1, FMNL3, FMO2, FNBP1, FNDC1, FNDC9, FOXJ2, FOXK1, FOXP1, FOXP4, FRAT1, FRAT2, FRMD4A, FSTL3, FSTL4, FTCD, FUT9,
FUZ, FXN, FZD4, G3BP2, GAB2, GABRB2, GAD2, GAL3ST2, GALNT10, GALNT16, GALR1, GARIN1B, GBP4, GCNT4, GCOM1, GCSAM, GDAP1, GDF11, GDF6, GDI2, GFI1, GGA3, GGCX, GIGYF1, GIGYF2,
GINS1, GIT2, GJB2, GJB4, GJB7, GJD3, GLG1, GLIS2, GLP1R, GLUD1, GLUL, GLYAT, GNAI3, GNAL, GNAO1, GNAQ, GNB3, GNG4, GNS, GOLGA3, GOLGA7B, GOSR1, GOT1, GPAM, GPAT4,
GPER1, GPI, GPLD1, GPR107, GPR155, GPR156, GPR26, GPR4, GPX8, GRAMD1A, GRAPL, GREB1, GREM2, GRHPR, GRID2IP, GRIK3, GRIP1, GRIP2, GRK3, GRPEL2, GSG1, GSG1L, GUF1, GYS1, H1-0,
H2BC21, HAGHL, HAS2, HAUS7, HAVCR2, HCFC2, HDAC4, HEMK1, HEMK2, HERC6, HIBADH, HIF1AN, HIPK2, HIRIP3, HLA-DPB1, HLX, HMG20B, HMGA2, HMGCL, HNF1A, HNRNPA2B1, HOOK3, HOXD9, HPCAL4, HPS6,
HROB, HS6ST1, HSDL2, HSPA12B, HVCN1, IBA57, ICOSLG, IER2, IER5L, IFFO2, IFNAR1, IFNLR1, IFRD2, IGF1, IGF1R, IGFBP3, IGFBP5, IKBKG, IKZF2, IL16, IL17RE, IL17REL, IL1R1, IL23R, IL2RA,
IL34, IL36RN, IL6R, IL9R, ILF3, IMPG2, ING3, ING5, INHBB, INMT, INPP4A, INSR, INSYN2B, IP6K1, IPPK, IQCC, IQCE, IQSEC3, IRAG1, IREB2, IRF4, IRF6, IRGQ, ISY1-RAB43, ITGA11,
ITGB3, ITIH6, ITPKB, ITPKC, ITPR2, IYD, JADE3, JMJD1C, JMY, JUNB, KALRN, KATNAL1, KAZN, KBTBD11, KBTBD12, KCNA1, KCNA7, KCNC1, KCNE1, KCNE3, KCNH5, KCNIP3, KCNJ2, KCNK10, KCNK15,
KCNMA1, KCNN3, KCNQ4, KCNT2, KCTD1, KCTD5, KCTD7, KDM2A, KDM4B, KDM4D, KERA, KIAA0408, KIAA0930, KIAA1143, KIAA1328, KIAA1549, KIF1A, KIF1B, KIF3C, KLF12, KLF13, KLF6, KLHDC7A, KLHDC8B, KLHL15,
KLHL25, KLHL3, KLHL30, KLHL32, KLHL38, KLHL42, KLK2, KLK3, KMT2C, KMT2D, KPNA3, KPNA5, KRT14, KRT24, KRTAP1-5, KRTAP4-11, KRTAP4-8, L2HGDH, L3MBTL2, LAIR1, LAMA3, LAMP5, LARP1, LARS2, LASP1,
LAT, LATS2, LBH, LCLAT1, LCOR, LDLRAD2, LDLRAD4, LDLRAP1, LGI3, LHX1, LHX3, LIF, LILRA5, LILRA6, LIMD1, LIMD2, LIMS1, LINC00598, LINC01465, LINC02860, LINC02870, LINC02908, LINC02915, LINC03040, LIPH,
LMBR1, LMCD1, LMF1, LMLN, LMNB2, LMX1A, LMX1B, LOX, LPCAT1, LPIN1, LPIN2, LPIN3, LPP, LRCH1, LRFN3, LRRC15, LRRC2, LRRC4, LRRC47, LRRC56, LRRC59, LRRC8E, LRWD1, LSAMP, LSS,
LTB4R, LYNX1, LYPD5, LYRM2, LZTFL1, LZTR1, LZTS1, M6PR, MAB21L2, MACF1, MAFG, MAFK, MAMDC4, MAP2, MAP2K4, MAP3K14, MAP6D1, MAPK1, MAPK11, MAPK8IP3, MAPK9, MARCHF3, MARCHF4, MARCHF5, MARK4,
MARVELD1, MASP1, MATN2, MAU2, MAVS, MBNL2, MBNL3, MCAM, MCFD2, MCM2, MCU, MCUR1, MDFIC, MECP2, MECR, MED10, MED14, MED15, MED26, MEGF10, MEGF9, MEN1, METTL21A, MFGE8, MFSD11,
MFSD6, MGAT4A, MGME1, MGRN1, MGST2, MIA3, MINK1, MISP, MITF, MKLN1, MLC1, MLKL, MLLT3, MLPH, MLXIP, MMGT1, MMP13, MMP28, MNT, MOB1A, MOB3B, MOB3C, MOBP, MON1A, MON1B,
MORC3, MPRIP, MPST, MPZL1, MR1, MRAP, MRO, MROH6, MRPL28, MRTFA, MS4A6A, MSANTD1, MSI2, MSL2, MSX2, MT-TP, MTA1, MTCL3, MTDH, MTHFR, MTHFSD, MTMR7, MTUS2, MTX1, MUC1,
MUC20, MXD1, MYADML2, MYH10, MYL6B, MYLK2, MYLK4, MYO10, MYO16, MYO1C, MYO5C, MYO6, MYOD1, MYOZ2, MYRF, MYRIP, MYT1L, NAA11, NAA38, NAA40, NAA60, NAB2, NALF1, NAT2, NBEA,
NCAM1, NCAPG, NCAPH, NCBP3, NCCRP1, NCSTN, NDFIP1, NDST1, NDUFAB1, NEK5, NELFA, NELFB, NEURL1B, NEUROD2, NF1, NFASC, NFAT5, NFATC4, NFIB, NFIC, NFKBIE, NHLRC2, NHSL1, NINJ1, NIPA1,
NIPAL4, NKIRAS2, NKX2-5, NLGN1, NLGN2, NLGN4X, NLRC3, NME1-NME2, NME2, NME9, NOG, NOL10, NOP58, NOTCH2, NPAP1, NPAS2, NPAT, NPLOC4, NPR3, NPRL2, NR0B2, NR4A2, NR5A1, NRARP, NRBP2,
NRXN3, NSD2, NSL1, NSUN7, NT5DC1, NTN1, NTRK2, NTSR1, NUDT10, NUFIP2, NUTM2D, NUTM2G, NVL, NXPE3, NXPH3, OBSCN, ODF2L, OGFOD3, OLIG2, OPHN1, OPRK1, OPRL1, OR11A1, OR52D1, OR7D4,
ORAI2, ORC4, ORM1, ORM2, OSBPL7, OSBPL9, OSTM1, OTUB2, OTUD7B, OTULIN, OTULINL, P2RY6, P3H1, P3H3, P3H4, PACS1, PADI1, PAG1, PAIP2B, PALM, PANK1, PAOX, PAPLN, PAPOLB, PAQR8,
PARP11, PARP8, PARVA, PATE3, PATE4, PAX2, PAX5, PAX6, PAX8, PAX9, PBRM1, PCARE, PCDH7, PCDHB3, PCMTD1, PCTP, PDE10A, PDE1C, PDE3B, PDE4DIP, PDE6B, PDLIM3, PDPK1, PDPR, PDRG1,
PDSS2, PDZD2, PDZD7, PELI3, PER2, PEX10, PEX11G, PEX2, PFKFB2, PFKFB4, PGAP1, PGBD5, PGGT1B, PGM3, PGM5, PGPEP1, PHACTR2, PHACTR3, PHAF1, PHC3, PHETA1, PHF13, PHGR1, PHLPP1, PHYHIPL,
PI4K2A, PIF1, PIGH, PIGM, PIK3C2G, PIK3IP1, PIK3R3, PIM2, PIP5K1C, PITPNM3, PITX2, PIWIL3, PKD1, PKNOX2, PKP1, PLA1A, PLA2G2F, PLA2G4E, PLAC4, PLB1, PLCB3, PLCG1, PLCXD1, PLCXD3, PLEKHA6,
PLEKHB2, PLEKHF2, PLEKHG1, PLEKHG7, PLEKHH1, PLET1, PLXDC1, PLXNA2, PLXNA4, PLXNC1, PMEPA1, PMM2, PNMA1, PNPLA4, PODN, PODNL1, PODXL, POGK, POLD3, POLI, POLR2E, POLR2M, POLR3H, POP4, POPDC1,
POPDC2, POU2F1, POU2F2, POU5F1, POU5F1B, POU6F1, PPARA, PPARGC1A, PPARGC1B, PPIL2, PPM1H, PPP1CB, PPP1R13B, PPP1R14D, PPP1R1B, PPP1R9B, PPP2R2C, PPP2R2D, PPP2R3B, PRAMEF17, PRDM4, PRDM6, PRDM7, PRDM8, PRELP,
PREX1, PRIMA1, PRKCA, PRKCE, PRKCI, PRKRIP1, PRND, PRPF31, PRPF38A, PRPSAP1, PRR14L, PRR15L, PRR27, PRRG1, PRRT2, PRXL2B, PSMA5, PSMB5, PSMD8, PSME3IP1, PTCD1, PTCH1, PTGR1, PTGS1, PTK2B,
PTK7, PTP4A3, PTPN11, PTPN20, PTPN3, PTPN5, PTPN9, PTPRE, PTPRJ, PTPRT, PUS10, PUSL1, PVR, PYCR3, RAB11FIP4, RAB33B, RAB35, RAB36, RAB37, RAB3GAP1, RAB43, RAB4A, RAB9A, RABL3, RAC1,
RACGAP1, RAD18, RAD21, RAD51, RALB, RALGAPA2, RAP1GAP2, RAPGEF3, RAPGEFL1, RARA, RARS1, RASA3, RASA4, RASAL2, RASD2, RASGEF1C, RASL12, RBAK, RBM15B, RBM33, RBM43, RBM8A, RBMS1, RBMS3, RCAN2,
RCBTB1, RCL1, RCOR3, RCSD1, RECQL5, RER1, RERE, RERG, REXO1, REXO1L1P, RFX2, RGPD1, RGR, RGS7BP, RGS9, RGS9BP, RHBDL3, RHEBL1, RHOB, RHOBTB2, RHOF, RHOU, RIBC1, RIC8B, RIMS2,
RIMS3, RING1, RIOX2, RIT1, RMI2, RMP64, RNASE7, RND2, RNF121, RNF144A, RNF182, RNF213, RNFT2, RNPEPL1, ROR2, RP1L1, RPAP3, RPL27A, RPL28, RPP25, RPRD1A, RPS24, RPS6KL1, RRAGD, RRAS,
RRH, RRN3, RRP7A, RS1, RSPH10B, RSPH10B2, RSPO4, RTL8A, RTL8B, RTN1, RTN4R, RTP2, RUFY3, RUSC2, RWDD2B, RXRB, S100A7A, S1PR3, SAA2-SAA4, SAA4, SACK1H, SAMD12, SAMSN1, SAP30BP, SARS2,
SASH3, SBDS, SC5D, SCGB1C1, SCLY, SCN5A, SCNN1D, SCRN1, SDAD1, SDC3, SDK2, SDR16C5, SEC14L2, SEC14L3, SEC14L5, SEC23IP, SECTM1, SEH1L, SEMA3A, SEMA5A, SEMA6A, SEMA6D, SENP7, SEPTIN11, SEPTIN3,
SEPTIN5, SERPINA1, SERPINB9, SERTAD2, SETD4, SF3B3, SFTPA1, SFTPA2, SFXN2, SFXN3, SFXN5, SGSH, SGSM2, SGSM3, SH2B3, SH3BGRL2, SH3BP2, SH3BP4, SH3PXD2A, SH3PXD2B, SH3RF1, SH3RF3, SH3TC2, SHB, SHC4,
SHFL, SHISA6, SHISA9, SIGLEC14, SIK1, SIM1, SIPA1L3, SIRAL2, SIX4, SLA2, SLC11A1, SLC12A3, SLC13A5, SLC15A2, SLC16A12, SLC16A6, SLC17A4, SLC17A9, SLC19A4P, SLC1A2, SLC1A4, SLC22A13, SLC23A1, SLC24A2, SLC24A4,
SLC25A23, SLC25A34, SLC25A4, SLC26A7, SLC29A3, SLC2A1, SLC30A9, SLC31A1, SLC35A2, SLC35C1, SLC35D1, SLC35E1, SLC35E3, SLC37A2, SLC38A1, SLC38A12, SLC39A11, SLC39A3, SLC39A5, SLC39A9, SLC43A2, SLC45A1, SLC48A1, SLC4A4, SLC66A2,
SLC6A17, SLC6A19, SLC6A2, SLC6A20, SLC6A3, SLC6A4, SLC7A1, SLC7A11, SLC7A5, SLC8A2, SLC8B1, SLC9A8, SLCO3A1, SLCO4A1, SLX4, SLX9, SMAD3, SMARCA5, SMC2, SMC5, SMC6, SMCR8, SMIM12, SMOC1, SMUG1,
SMURF1, SMYD5, SNTB2, SNX1, SNX20, SNX22, SNX29, SNX30, SNX5, SNX8, SOBP, SOCS4, SOCS6, SORBS3, SOST, SOX12, SOX8, SOX9, SP140, SP6, SPARC, SPATA31D4, SPATA33, SPATS2L, SPEG,
SPEN, SPI1, SPIDR, SPN, SPOCK1, SPPL2C, SPPL3, SPRN, SPRY4, SPSB4, SPTBN5, SRC, SRGAP3, SS18L1, SSX2IP, ST8SIA3, ST8SIA5, STAC2, STAP2, STC2, STIM1, STK24, STK32C, STK35, STUM,
STX16, STX1B, STX4, STYK1, SUGP2, SUPT6H, SURF6, SUSD5, SV2B, SYDE1, SYNC, SYNDIG1, SYNPO2, SYT2, SYT5, SZT2, TADA3, TAF1C, TANC2, TASOR, TAT, TAX1BP1, TAX1BP3, TBC1D13, TBC1D20,
TBC1D22A, TBC1D23, TBC1D30, TBC1D5, TBX18, TBX22, TCERG1L, TCF19, TCF20, TCHP, TCP1, TCP10L, TCP10L2, TDRD10, TEAD1, TEC, TECPR1, TECPR2, TEF, TENM4, TERF2, TET3, TEX19, TFEC, TFF1,
TGFA, TGFBR2, THAP3, THAP8, THAP9, THEM4, THUMPD1, THUMPD3, THY1, TICAM2, TIFAB, TIMM13, TIMP3, TIPE1, TLE3, TLE4, TLN2, TM4SF18, TM9SF4, TMBIM1, TMC8, TMCC3, TMED4, TMED5, TMED7-TICAM2,
TMEM105, TMEM106A, TMEM120B, TMEM132E, TMEM135, TMEM140, TMEM150C, TMEM151B, TMEM179, TMEM184A, TMEM201, TMEM212, TMEM214, TMEM215, TMEM229B, TMEM231, TMEM236, TMEM240, TMEM248, TMEM250, TMEM35A, TMEM51, TMEM61, TMEM63B, TMEM63C,
TMEM80, TMEM8B, TMEM92, TMLHE, TMPRSS4, TMUB2, TNFAIP2, TNFRSF9, TNFSF13B, TNFSF15, TNNI1, TNPO2, TNRC6A, TNRC6B, TOR1AIP1, TOR1AIP2, TOR1B, TOR2A, TOX2, TP53I11, TP53INP2, TPPP, TPRG1, TRABD, TRAF1,
TRAF5, TRAF6, TRAK1, TRAT1, TREML2, TRERF1, TRIM32, TRIM33, TRIM4, TRIM50, TRIM65, TRIM66, TRIM68, TRIM9, TRIO, TRL-AAG2-3, TRMT10A, TRMT61A, TRMT9B, TRPC1, TRPC6, TRPS1, TSC22D3, TSHZ2, TSPAN3,
TSPEAR, TSPYL1, TSPYL6, TSSK1B, TTC19, TTC23, TTC39C, TTLL11, TTLL4, TTLL6, TUT7, TVP23A, TWIST2, TWSG1, TXLNB, TYW2, UAP1L1, UBALD2, UBASH3A, UBE2H, UBE2J2, UBE2L6, UBE2N, UBE2Q1, UBE2QL1,
UBE2R2, UBIAD1, UBL4A, UBN2, UBOX5, UBR2, UBXN2B, UBXN7, UCK2, UCP3, UFC1, UGT3A1, UGT3A2, UHMK1, ULK2, UNC13A, UPF2, URB1, USF1, USF2, USF3, USP13, USP22, UTY, UXS1,
VAMP3, VANGL1, VARS1, VAV2, VAV3, VAX1, VIPR1, VMA22, VPS13B, VPS13D, VPS35, VPS36, VPS37A, VPS41, VSIR, VSTM2B, VSTM4, VWA5B1, WDR1, WDR81, WDR90, WFIKKN2, WNT4, WNT7B, WSCD1,
WWP2, XIRP1, XPNPEP2, XRCC4, XYLT2, YIPF6, YJU2B, YOD1, YPEL5, ZBED1, ZBED10P, ZBED4, ZBP1, ZBTB24, ZBTB42, ZBTB44, ZBTB46, ZBTB5, ZBTB7A, ZC3H4, ZC3H7B, ZCCHC24, ZDBF2, ZDHHC20, ZDHHC3,
ZER1, ZFHX2, ZFP41, ZFYVE28, ZKSCAN3, ZKSCAN8, ZMAT3, ZMAT4, ZMYM2, ZMYND8, ZNF106, ZNF230, ZNF25, ZNF264, ZNF275, ZNF280B, ZNF280C, ZNF320, ZNF337, ZNF343, ZNF350, ZNF384, ZNF43, ZNF439, ZNF440,
ZNF441, ZNF470, ZNF473, ZNF490, ZNF497, ZNF511, ZNF516, ZNF529, ZNF543, ZNF544, ZNF557, ZNF581, ZNF589, ZNF605, ZNF618, ZNF619, ZNF621, ZNF625, ZNF626, ZNF653, ZNF662, ZNF671, ZNF678, ZNF687, ZNF704,
ZNF746, ZNF763, ZNF766, ZNF777, ZNF850, ZNF875, ZNF91, ZNHIT6, ZNRF2, ZPLD1, ZSCAN1, ZSCAN22, ZSCAN30, ZSWIM4, ZXDC, ZZEF1
